Gene list: top2a
Organism: Homo sapiens
Source: Harmonizome dataset GeneRIF Biological Term Annotations
Set type: biological term
Association: gene-biological term associations from literature-supported statements describing functions of genes
Measurement: association by literature curation
topoisomerase (DNA) II alpha 170kDa. This gene encodes a DNA topoisomerase, an enzyme that controls and alters the topologic states of DNA during transcription. This nuclear enzyme is involved in processes such as chromosome condensation, chromatid separation, and the relief of torsional stress that occurs during DNA transcription and replication. It catalyzes the transient breaking and rejoining of two strands of duplex DNA which allows the strands to pass through one another, thus altering the topology of DNA. Two forms of this enzyme exist as likely products of a gene duplication event. The gene encoding this form, alpha, is localized to chromosome 17 and the beta gene is localized to chromosome 3. The gene encoding this enzyme functions as the target for several anticancer agents and a variety of mutations in this gene have been associated with the development of drug resistance. Reduced activity of this enzyme may also play a role in ataxia-telangiectasia. [provided by RefSeq, Jul 2010] (NCBI Entrez Gene Database, 7153)

Genes (16):
- ATM (ATM serine/threonine kinase)
- E2F1 (E2F transcription factor 1)
- ELAVL1 (ELAV like RNA binding protein 1)
- ERBB2 (erb-b2 receptor tyrosine kinase 2)
- ERCC1 (ERCC excision repair 1, endonuclease non-catalytic subunit)
- ERG (ETS transcription factor ERG)
- MKI67 (marker of proliferation Ki-67)
- PTEN (phosphatase and tensin homolog)
- RACGAP1 (Rac GTPase activating protein 1)
- SMARCA4 (SWI/SNF related BAF chromatin remodeling complex subunit ATPase 4)
- SSTR1 (somatostatin receptor 1)
- STMN1 (stathmin 1)
- TGFB1 (transforming growth factor beta 1)
- TOP2A (DNA topoisomerase II alpha)
- TOP2B (DNA topoisomerase II beta)
- XRCC5 (X-ray repair cross complementing 5)
